# carnitine transmembrane transport

Organism: Macaca mulatta
Source: Gene Ontology annotations
Aspect: biological process
Evidence codes: IBA biological aspect of ancestor; IEA electronic annotation

The directed movement of carnitine across a membrane.

Genes annotated directly (6):
- PDZK1 (PDZ domain containing 1): involved in, IEA
- SLC16A9 (solute carrier family 16 member 9): involved in, IEA
- SLC22A16 (solute carrier family 22 member 16): involved in, IBA; IEA
- SLC22A4 (solute carrier family 22 member 4): involved in, IBA
- SLC22A5 (solute carrier family 22 member 5): involved in, IEA; IBA
- SLC25A20 (solute carrier family 25 member 20): involved in, IBA

Further genes annotated to more specific terms (2):
SLC6A14, SLC22A1

Identifier: GO:1902603
Parent terms: is a carnitine transport; is a transmembrane transport
Child terms with annotated genes: (R)-carnitine transmembrane transport (3)
